miR-217 (microRNA 217)
Homo sapiens, LncTarD

Negatively regulated targets (1):
- MALAT1 (metastasis associated lung adenocarcinoma transcript 1): Esophagus squamous cell carcinoma, sponge, cell proliferation(-);cell migration(-);cell invasion(-); Lung cancer, epithelial to mesenchymal transition(+); PMID 25538231, 26415832
